Organism: Mus musculus
Source: miEAA, NPInter mature

microRNAs (1):
- mmu-miR-378a-3p

microRNA set: P4ha1
